# negative regulation of motile cilium assembly

Organism: Gallus gallus
Source: Gene Ontology annotations
Aspect: biological process
Evidence codes: IEA electronic annotation

Any process that stops, prevents or reduces the frequency, rate or extent of motile cilium assembly.

Genes annotated directly (2):
- RAB10 (RAB10, member RAS oncogene family): involved in, IEA
- KATNIP (katanin interacting protein): involved in, IEA

Identifier: GO:1905504
Parent terms: is a negative regulation of cilium assembly; is a regulation of motile cilium assembly
Regulates: negatively regulates motile cilium assembly
